TFIP11
Homo sapiens, Harmonizome dataset Pathway Commons Protein-Protein Interactions

tuftelin interacting protein 11. TFIP11 is a nuclear speckle-localized protein that may play a role in spliceosome disassembly in Cajal bodies (Stanek et al., 2008 [PubMed 18367544]).[supplied by OMIM, Apr 2009] (NCBI Entrez Gene Database, 24144)

Link: http://www.ncbi.nlm.nih.gov/gene/24144
Set type: interacting protein
Association: protein-protein associations from low-throughput or high-throughput protein-protein interaction data
Measurement: association by data aggregation

Genes (242):
PPAN WRNIP1 NDN SNRPB RSRC1 NUP153 DNAJB11 CWC15 DKC1 AHSA1 LMNA NDUFA10 YBX3 NDE1 DDX20 PPIE CHORDC1 TRAPPC4 MYCBP2 SUGT1 PRPF8 ADNP SF3A1 DGCR6 UBC
RCN2 PRR14L OBI1 SRRM2 DNAJA1 YBX2 POLR2A UNC45A HSP90AA1 SF3B3 ECD CEBPZ ATAD2 SNRNP40 CCDC117 PLCE1 DHX15 YLPM1 UTP6 GCFC2 AKAP8L RRP12 UTP14A NUDC SNRPG
GEMIN4 C9orf78 HDAC11 NUDCD1 RBM12B-AS1 PPP1R16A MED17 RUNX1 ZNF326 WDR36 HSPA8 BDH1 EBNA1BP2 HSP90AB1 MCCC2 BCAS2 PPP5C DNTTIP2 RBM22 PRKDC GCN1 IK PAXBP1 FLII SYNE2
ZFR SNU13 KDM1A ST13 PPIH NUP93 HEATR1 ATG2B RPAP3 HUWE1 PRPF6 PPP2R1A CD2BP2 SMC1A NUP133 NAA38 THRAP3 FKBP4 SMC3 PNN CHUK IKZF1 SART1 SLC25A42 ACIN1
CALD1 PRPF31 TERF2 AQR BAG2 PES1 SF3B2 RIF1 UBR5 CRNKL1 STUB1 SNW1 MDN1 CACYBP SON CCDC12 HSPA1B MPG HJURP NOP56 POLR2E CCT3 H3C2 SYF2 IGF2BP3
SNRPD3 SMN2 BCLAF1 SF3A2 DHX35 SACK1H ZNHIT2 RCOR2 RBM34 UTP4 IKBKG CAD ATP2A3 PRPF19 DDX23 H1-10 MSH6 NOP2 MYLK2 NUP98 NCDN USP19 SNRPD1 NUDCD3 TTC9C
TOMM34 GEMIN2 AGPS SNRPD2 DICER1 LSM4 RB1 CCT4 CALU DNAJA3 RBM28 WDR33 DHX38 DNAJA2 TAB1 PPIL1 AIFM1 ISY1 IL16 SF3B4 CDC5L PHIP CDC37 BAZ1B DNAJB6
ANKRD11 XAB2 RUVBL2 PPP6R3 KRT20 SNRPE USP39 EFTUD2 ZMYM2 HHIP RBM14 SUMO2 CLPB CDK11A TAB2 CNOT6 DISC1 WDR74 HNF4A MLF2 DYNC1H1 AKAP8 ETV5 CEP97 POLR2B
AAR2 TTC27 RCN1 URI1 PDCD11 PPP6R1 ERLIN2 SMC4 ARNT2 MED24 FKBP5 C11orf58 METTL17 RBM5 HSD17B12 UTP18 BMI1 PML SCRIB DNAJB2 TUFT1 SNRNP27 KANSL1 ZNF417 PLRG1
CHERP SNRNP200 SF3B1 CPT1A MAIP1 EAPP RUVBL1 TTC4 TSSC4 CSNK1A1 SEC16A STAG1 PTGES3 DDX27 NUP85 CCP110 TTF2
